Cell type: Mast cells, Lung
Species: Mus musculus
Database: singleCellBase
Papers: Lung Single-Cell Signaling Interaction Map Reveals Basophil Role in Macrophage Imprinting
Tissue: Lung

Markers, PMID 30318149 (1):
- Mcpt4 (mast cell protease 4)
